Relations of Homo sapiens BOP1 in MSigDB transcription factor motif sets, through Pathway Commons

BOP1 has its expression controlled by MIF; RFX1; YY1.